Organism: Schizosaccharomyces pombe
Source: PomBase single-locus phenotype annotations

Genes whose perturbation gives this phenotype (87):
- apq12 (nuclear membrane organization protein Apq12): apq12delta (deletion, cell growth assay) PMID:30116786
- are2 (acyl-coA-sterol acyltransferase Are2): are2delta (deletion, cell growth assay) PMID:30116786
- arp42 (SWI/SNF and RSC complex subunit Arp42): arp42delta (deletion, cell growth assay) PMID:30116786
- ash2 (Set1C complex and Lid2 complex subunit Ash2-trithorax family): ash2delta (deletion, cell growth assay) PMID:30116786
- asp1 (inositol hexakisphosphate kinase/inositol pyrophosphate synthase): asp1delta (deletion, cell growth assay) PMID:30116786
- atg13 (autophagy-associated protein kinase regulatory subunit Atg13): atg13delta (deletion, cell growth assay) PMID:30116786
- atg14 (protein Atg14): atg14delta (deletion, cell growth assay) PMID:30116786
- atg1801 (WD repeat-containing protein Atg1801): atg1801delta (deletion, cell growth assay) PMID:30116786
- atg3 (autophagy-associated protein Atg3): atg3delta (deletion, cell growth assay) PMID:30116786
- atg5 (autophagy-associated protein Atg5): atg5delta (deletion, cell growth assay) PMID:30116786
- atg6 (beclin family protein): atg6delta (deletion, cell growth assay) PMID:30116786
- atg7 (activating enzyme Atg7p): atg7delta (deletion, cell growth assay) PMID:30116786
- aut12 (autophagy associated protein Aut12): mon1delta (deletion, cell growth assay) PMID:30116786
- bro1 (vacuolar protein-sorting protein): bro1delta (deletion, cell growth assay) PMID:30116786
- coq5 (C-methytransferase): coq5delta (deletion, cell growth assay) PMID:30116786
- cqd1 (ABC1 kinase family protein): cqd1delta (deletion, cell growth assay) PMID:30116786
- ctf1 (cleavage and polyadenylation specificity factor complex subunit Ctf1): ctf1delta (deletion, cell growth assay) PMID:30116786
- cti1 (Cut3-interacting exosome subunit Cti1): cti1delta (deletion, cell growth assay) PMID:30116786
- cwf16 (splicing factor): cwf16delta (deletion, cell growth assay) PMID:30116786
- dbp2 (DEAD-box ATP-dependent RNA helicase DBP2): dbp2delta (deletion, cell growth assay) PMID:30116786
- dep1 (Rpd3L histone deacetylase complex subunit, Sds3-like family protein Dep1): dep1delta (deletion, cell growth assay) PMID:30116786
- did2 (ESCRT III complex subunit Did2): did2delta (deletion, cell growth assay) PMID:30116786
- did4 (ESCRT-III subunit protein DID4): did4delta (deletion, cell growth assay) PMID:30116786
- dph3 (diphthamide biosynthesis protein Dph3): dph3delta (deletion, cell growth assay) PMID:30116786
- elp4 (elongator complex subunit Elp4): elp4delta (deletion, cell growth assay) PMID:30116786
- exo2 (exonuclease II Exo2): exo2delta (deletion, cell growth assay) PMID:30116786
- fft3 (protein Fft3): fft3delta (deletion, cell growth assay) PMID:30116786
- fil1 (zf-GATA type transcription factor): fil1delta (deletion, cell growth assay) PMID:30116786
- gdh1 (NADP-specific glutamate dehydrogenase Gdh1): gdh1delta (deletion, cell growth assay) PMID:30116786
- gyp7 (GTPase-activating protein Gyp7): gyp7delta (deletion, cell growth assay) PMID:30116786
- hap2 (Ino80 complex subunit): hap2delta (deletion, cell growth assay) PMID:30116786
- iec1 (Ino80 complex subunit Iec1): iec1delta (deletion, cell growth assay) PMID:30116786
- igo1 (serine/threonine protein phosphatase inhibitor Igo1): igo1delta (deletion, cell growth assay) PMID:30116786
- ilv3 (dihydroxy-acid dehydratase): ilv3delta (deletion, cell growth assay) PMID:30116786
- ker1 (DNA-directed RNA polymerase I complex subunit Ker1): ker1delta (deletion, cell growth assay) PMID:30116786
- kin1 (MARK/PAR-1 kinase Kin1): kin1delta (deletion, cell growth assay) PMID:30116786
- lys12 (homoisocitrate dehydrogenase Lys12): lys12delta (deletion, cell growth assay) PMID:30116786
- maa1 (aspartate aminotransferase Maa1): maa1delta (deletion, cell growth assay) PMID:30116786
- med20 (mediator complex subunit Med20): med20delta (deletion, cell growth assay) PMID:30116786
- met6 (homoserine O-acetyltransferase Met6): met6delta (deletion, cell growth assay) PMID:30116786
- mhf1 (protein mhf1): mhf1delta (deletion, cell growth assay) PMID:30116786
- mtd1 (methylenetetrahydrofolate reductase): mtd1delta (deletion, cell growth assay) PMID:30116786
- ndi1 (NADH dehydrogenase): ndi1delta (deletion, cell growth assay) PMID:30116786
- ned1 (lipin, phosphatidate phosphatase Ned1): ned1-264 (amino_acid_mutation, Not assayed or wild type, microscopy) PMID:30116786
- nem1 (Nem1-Spo7 phosphatase complex catalytic subunit Nem1): nem1delta (deletion, cell growth assay) PMID:30116786
- nem2 (protein phosphatase regulator Nem2): nem2delta (deletion, cell growth assay) PMID:30116786
- par1 (serine/threonine protein phosphatase PP2A regulatory subunit B-56 Par1): par1delta (deletion, cell growth assay) PMID:30116786
- pmp1 (dual-specificity MAP kinase phosphatase Pmp1): pmp1delta (deletion, cell growth assay) PMID:30116786
- pof15 (F-box protein): pof15delta (deletion, cell growth assay) PMID:30116786
- ppn1 (cleavage and polyadenylation specificity factor complex-associated protein): ppn1delta (deletion, cell growth assay) PMID:30116786
- rex1 (3'-5'- exoribonuclease Rex1): rex1delta (deletion, cell growth assay) PMID:30116786
- rik1 (CLRC ubiquitin ligase complex WD repeat protein Rik1): rik1delta (deletion, cell growth assay) PMID:30116786
- rnc1 (RNA-binding protein Rnc1): rnc1delta (deletion, cell growth assay) PMID:30116786
- rpl1001 (60S ribosomal protein L10): rpl1001delta (deletion, cell growth assay) PMID:30116786
- rpl2002 (60S ribosomal protein eL20): rpl2002delta (deletion, cell growth assay) PMID:30116786
- rpl3201 (60S ribosomal protein L32): rpl3201delta (deletion, cell growth assay) PMID:30116786
- rpl3601 (60S ribosomal protein L36): rpl3601delta (deletion, cell growth assay) PMID:30116786
- rpp102 (ribosomal protein P1): rpp102delta (deletion, cell growth assay) PMID:30116786
- sbh1 (translocon beta subunit Sbh1): sbh1delta (deletion, cell growth assay) PMID:30116786
- sds23 (protein sds23): sds23delta (deletion, cell growth assay) PMID:30116786
- sgf11 (SAGA complex deubiquitinating submodule subunit Sgf11): sgf11delta (deletion, cell growth assay) PMID:30116786
- shf1 (histone H2B-K119 ubiquitin ligase complex (HULC) subunit Shf1): shf1delta (deletion, cell growth assay) PMID:30116786
- sod2 (manganese superoxide dismutase): sod2delta (deletion, cell growth assay) PMID:30116786
- spe1 (ornithine decarboxylase Spe1): spe1delta (deletion, cell growth assay) PMID:30116786
- SPOM_SPAC11D3.15 (ATP-hydrolizing 5-oxoprolinase): oxp1delta (deletion, cell growth assay) PMID:30116786
- SPOM_SPAC694.04C (uncharacterized protein): myg1delta (deletion, cell growth assay) PMID:30116786
- SPOM_SPAPJ691.02 (yippee-like protein): moh1delta (deletion, cell growth assay) PMID:30116786
- SPOM_SPBC365.16 (uncharacterized protein): SPBC365.16delta (deletion, cell growth assay) PMID:30116786
- SPOM_SPBC83.16C (uncharacterized protein): SPBC83.16cdelta (deletion, cell growth assay) PMID:30116786
- SPOM_SPBC83.19C (uncharacterized protein): SPBC83.19cdelta (deletion, cell growth assay) PMID:30116786
- sst6 (ESCRT I complex subunit Vps23): sst6delta (deletion, cell growth assay) PMID:30116786
- ssz1 (heat shock protein Ssz1): ssz1delta (deletion, cell growth assay) PMID:30116786
- tdp1 (tyrosyl-DNA phosphodiesterase 1): tdp1delta (deletion, microscopy) PMID:19197239
- tfg3 (TFIID, TFIIF, Ino80, SWI/SNF, and NuA4 complex YEATS family subunit Tfg3): tfg3delta (deletion, cell growth assay) PMID:30116786
- tho5 (THOC5-like protein): tho5delta (deletion, cell growth assay) PMID:30116786
- tho7 (THO complex subunit Tho7): tho7delta (deletion, cell growth assay) PMID:30116786
- tif310 (translation initiation factor eIF3j (p35)): tif310delta (deletion, cell growth assay) PMID:30116786
- trp663 (TRP-like ion channel protein): trp663delta (deletion, cell growth assay) PMID:30116786
- vac7 (protein vac7): vac7delta (deletion, cell growth assay) PMID:30116786
- vht1 (plasma membrane vitamin H transmembrane transporter Vht1): vht1delta (deletion, cell growth assay) PMID:30116786
- vps20 (ESCRT-III subunit protein VPS20): vps20delta (deletion, cell growth assay) PMID:30116786
- vps26 (retromer complex arrestin related endocytic adaptor ubunit Vps26): vps26delta (deletion, cell growth assay) PMID:30116786
- vps3 (GTPase regulator Vps3): vps3delta (deletion, cell growth assay) PMID:30116786
- vps35 (retromer complex subunit Vps35): vps35delta (deletion, cell growth assay) PMID:30116786
- wbp4 (WW domain-binding protein 4): wbp4delta (deletion, cell growth assay) PMID:30116786
- ypa1 (type 2A protein phosphatase regulator): ypa1delta (deletion, cell growth assay) PMID:30116786
- zds1 (zds family phosphatase type A regulator Zds1): zds1delta (deletion, cell growth assay) PMID:30116786

Phenotype: inviable cell upon G0 to G1 transition
A cell phenotype in which a cell fails to resume growth after several days in G0 phase. The inviable cells show some features characteristic of apoptosis, including loss of DNA.
Identifier: FYPO:0000238
Synonyms: inviable cell upon exit from cell quiescence; inviable cell upon exit from quiescence; lethal in cell upon G0 to G1 transition
Parent terms: is a inviable cell
